Gene list: positive regulation of receptor catabolic process
Species: Homo sapiens
Database: Harmonizome dataset GO Biological Process Annotations 2023
Description: Any process that activates or increases the frequency, rate or extent of receptor catabolic process. (Gene Ontology, GO_2000646)
Link: http://amigo.geneontology.org/amigo/term/GO_2000646
Set type: biological process
Association: gene-biological process associations from curated gene annotations
Measurement: association by literature curation

Genes (7):
ABCA2, APOE, DTX3L, ITCH, LAPTM5, PCSK9, PTPN1
